Transcription factor: EGR1 (early growth response 1)
Species: Homo sapiens
Database: ChEA3 tissue library, retina
Content: genes co-expressed with the factor in samples of this tissue

Co-expressed genes (300):
FOSB, FOS, EGR2, IER2, RP11-490D19.11, CAPN6, JUN, CTD-3233P19.7, SULT1E1, KLF10, RP11-206L10.2, UBE2V1P3, MROH2A, TTLL6, RP11-455B2.9, KCP, C22orf46P, GARIN4, RP11-340E6.1, ZFP36, FER1L4, OLIG3, RGPD2, IGFL1, RP11-775B15.3,
ALKAL1, RP11-857B24.3, HMGB3P31, RP11-96A1.4, BTNL3, FGB, RP11-411B10.5, AMBN, BTG2, RP11-96F8.1, NIFKP8, RP11-18O11.2, RP11-144C9.1, AC023274.4, PCDHB16, PCDHB2, OR8G3, AC090774.2, SPATA19, RP11-124G5.2, SPATA31A3, CH17-260O16.1, TBC1D3P7, LILRP1, TRAV2,
AC128677.3, NSRP1, BPIFB1, CTB-113I20.1, MCL1, DLK1, HOXC4, PPP1R17, MNMIP1, JAM2, AC027612.4, GSX1, SLC26A3, GFY, FGA, RP11-460E7.8, AC010525.5, MUC13, GPR50, TBC1D3H, RP11-120I21.3, ITLN2, PSAT1P2, ENTPD5, MTCYBP31,
CCKBR, HMGN5, KRT20, RP11-432M24.4, VWA3A, NFKBIZ, RP11-160C18.2, GGT8P, RP11-511B7.1, GADD45A, LELP1, RPL34P22, EPS8L3, U66059.29, RP1-34B20.4, RP11-589M4.2, AC026954.6, DRC1, CYP4A22, POU3F4, RP4-631H13.6, MT-ND4L, APOA4, RP11-843B15.3, KRTAP4-1,
C1orf54, AGR3, STC1, NAT2, MAP3K8, TMSB4XP3, UBTFL6, KLF6, SCGB1A1, TGM6, CLRN3, APOC3, ACOD1, GPC3, IGKV3OR2-268, CYP26B1, SCPEP1, RP11-350D17.3, KRTAP10-2, LMX1A, CTC-326K19.6, FGG, UGT1A8, MT-ND2, HOXB8,
UBE2U, RPGR, ADA, LMNTD2, RP11-561C5.1, RP11-719K4.3, AC010740.1, VEGFD, AFP, CTD-2005D20.1, RP11-583F2.6, RP11-309L24.4, PLGLA, KLF17P2, PRKCG, FTCD, SERPINA4, NMNAT1P5, RTL4, RP11-384K6.6, SI, CCDC144NL, SERPINA7, TCTN1, GARRE1,
MTND4P20, DEFB104B, DEFB104A, NUMB, BMS1P13, AC011933.2, RP11-779O18.2, RNASE4, CLCA1, OR2A25, RNF186, RP11-803A13.1, SCGB1D5P, PGRMC2, ACVR1, HRK, SIRAL2, EGR3, NIPAL4, HOXB1, ASIC5, CHRNA5, DRC11L, RPL37P4, NPBWR2,
RARRES2P1, AC093716.1, CTSV, RP11-157J24.1, ZDHHC4P1, GADD45B, IQCF4P, PLPP1, CLEC19A, ZFP36L1, WDR64, INSIG2, HEPACAM2, RP11-16O13.1, CDH1, MTATP6P11, RP11-540B6.3, RP4-595K12.2, RP11-131M6.3, CTD-2370N5.3, AC006483.5, CFAP144, KRT32, MRNIP, PRPSAP1,
KRT38, TNXA, OR10J3, PTGS2, RP11-113C12.4, CTD-2161E19.1, CES5A, LPIN3, CHODL, RP4-576H24.2, NPIPB9, SLC17A1, CLEC12A, ULK4P2, WIPF1, SNRPGP20, EP400P1, MTND1P27, TTC21A, FABP1, CPD, MTCYBP29, ISX, SOD1P3, WFDC10A,
SMR3B, AC108938.3, SYCP2L, AC112198.1, GTF2IP20, RP11-580J4.1, OR13C3, TMSB4XP6, UGT2A3, CTD-3145H4.1, MTND3P22, MTCYBP13, BPIFA1, C8B, RFX4, RP3-522P13.2, IL10RB, TMEM267, PIP5K1P2, OR6N2, OFD1P6Y, NPIPB5, SIGLEC29P, OR10K1, CD3E,
GATAD1, TTTY25P, RP11-702C7.2, MTND6P1, HESX1, DGAT2L6, ZNF702P, OR1E3, CYP26A1, SSTR2, CEACAM3, RP11-1217F2.18, LEFTY2, OR4D8P, RP4-801G22.2, ABITRAM, FAM177A1, FPR3, NEUROD6, CRIPAK, FAR2P1, RP11-31A23.1, CCNL1, OR9I2P, KRTAP21-2,
RP11-1217F2.9, MTND5P10, GSTA7P, FAM81B, MTND5P21, MTND5P25, AC069542.1, TBX10, MTATP6P14, RP11-109M19.4, KIR2DL4, RPL18P11, ANKRD13C-DT, CYP2C58P, MTND3P20, POLR1D, RNFT1P3, MAP3K14, VSIG1, SHFL, RAB9AP5, EMX1, MUC7, SPATA31C2, MTND2P16
